microRNA set: ADCY3
Species: Homo sapiens
Database: miEAA, NPInter precursor

microRNAs (4):
- hsa-mir-1296
- hsa-mir-1301
- hsa-mir-137
- hsa-mir-222
